Organism: Arabidopsis thaliana
Source: Gene Ontology annotations
Aspect: molecular function
Evidence codes: IBA biological aspect of ancestor; IDA direct assay; IEA electronic annotation; ISS sequence or structural similarity

Genes annotated directly (4):
- ATSAC1: enables, ISS; IEA
- ATSAC1B: enables, IBA
- RHD4: enables, IDA PMID:18281508; IBA
- SAC8 (SAC domain-containing protein 8): enables, IBA

GO term: phosphatidylinositol-4-phosphate phosphatase activity
Catalysis of the reaction: a 1,2-diacyl-sn-glycero-3-phospho-(1D-myo-inositol 4-phosphate) + H2O = a 1,2-diacyl-sn-glycero-3-phospho-(1D-myo-inositol) + phosphate.
Identifier: GO:0043812
Synonyms: phosphatidylinositol 4-phosphate phosphatase activity
Parent terms: is a phosphatidylinositol phosphate 4-phosphatase activity; is a phosphatidylinositol monophosphate phosphatase activity
